# EPHA8 (EPH receptor A8)

Organism: Homo sapiens
Source: KEA3, PhosD.All library
Content: substrates predicted by PhosD

Predicted substrates (5):
- ANKS1A (ankyrin repeat and sterile alpha motif domain containing 1A)
- LRRK1 (leucine rich repeat kinase 1)
- EPHA8 (EPH receptor A8)
- FYN (FYN proto-oncogene, Src family tyrosine kinase)
- PIK3CG (phosphatidylinositol-4,5-bisphosphate 3-kinase catalytic subunit gamma)
